# MP_CERVICAL_VERTEBRAL_FUSION

Organism: Mus musculus
Source: MSigDB 2026.2.Mm, Mammalian Phenotype Ontology

the union of one or more cervical vertebrae into a single structure

Members (43):
- Psen1 (presenilin 1)
- Cacna1s (calcium channel, voltage-dependent, L type, alpha 1S subunit)
- Wbp11 (WW domain binding protein 11)
- Six1 (sine oculis-related homeobox 1)
- Myf5 (myogenic factor 5)
- Hs2st1 (heparan sulfate 2-O-sulfotransferase 1)
- Mbtd1 (mbt domain containing 1)
- Kmt2a (lysine (K)-specific methyltransferase 2A)
- Ift140 (intraflagellar transport 140)
- Ndc1 (NDC1 transmembrane nucleoporin)
- Bmp4 (bone morphogenetic protein 4)
- Fgfr2 (fibroblast growth factor receptor 2)
- Gt(ROSA)26Sor (gene trap ROSA 26, Philippe Soriano)
- Rai1 (retinoic acid induced 1)
- Scmh1 (Scm polycomb group homolog 1)
- Tshz1 (teashirt zinc finger family member 1)
- Rpl38 (ribosomal protein L38)
- Eya1 (EYA transcriptional coactivator and phosphatase 1)
- Mesp2 (mesoderm posterior 2)
- Pds5a (PDS5 cohesin associated factor A)
- Fuz (fuzzy planar cell polarity protein)
- T (brachyury, T-box transcription factor T)
- Hoxd1 (homeobox D1)
- Phc1 (polyhomeotic 1)
- Hyal2 (hyaluronoglucosaminidase 2)
- Ppp5c (protein phosphatase 5, catalytic subunit)
- Rarb (retinoic acid receptor, beta)
- Pax1 (paired box 1)
- Hoxd3 (homeobox D3)
- Sema3a (sema domain, immunoglobulin domain (Ig), short basic domain, secreted, (semaphorin) 3A)
- Rarg (retinoic acid receptor, gamma)
- Hoxb3 (homeobox B3)
- Shh (sonic hedgehog signaling molecule)
- Tbx6 (T-box 6)
- Deaf1 (DEAF1, transcription factor)
- Lmo4 (LIM domain only 4)
- Phc2 (polyhomeotic 2)
- Chuk (conserved helix-loop-helix ubiquitous kinase)
- Msgn1 (mesogenin 1)
- Flnb (filamin, beta)
- Dhrs3 (dehydrogenase/reductase 3)
- Mllt3 (myeloid/lymphoid or mixed-lineage leukemia; translocated to, 3)
- Rara (retinoic acid receptor, alpha)

Exact source: MP:0004620
